Disease: mitochondrial complex V (ATP synthase) deficiency nuclear type 4B
Species: Drosophila melanogaster
Database: Alliance of Genome Resources disease annotations
Description: A mitochondrial complex V (ATP synthase) deficiency nuclear type 4 characterized by onset at birth of horizontal and vertical nystagmus, abnormal primitive reflexes, and tonus dysregulation, followed by fatal encephalopathy that has material basis in autosomal recessive inheritance.
Identifier: DOID:0070462
Synonyms: MC5DN4B; mitochondrial complex V (ATP synthase) deficiency, nuclear type 4B, encephalopathic type
Parent terms: is a autosomal recessive disease; is a mitochondrial complex V (ATP synthase) deficiency nuclear type 4
Evidence codes: IEA electronic annotation

Associated genes (1):
- blw (bellwether): implicated via orthology, IEA based on ATP5F1A (Hsa)
